Organism: Mus musculus
Source: miEAA, NPInter mature

microRNAs (8):
mmu-miR-684 mmu-miR-467b-3p mmu-miR-665-3p mmu-miR-1839-3p mmu-miR-693-3p mmu-miR-880-3p mmu-miR-98-5p mmu-miR-1961

microRNA set: Stx3
